UK Biobank GWAS v1
Organism: Homo sapiens
Source: Enrichr
Each entry lists genes mapped to variants associated with a trait.

ARFGEF2, PSMA4, SRR, CHRNA3, PHF21A, ID4, DAPL1, TERF2IP (Number of vehicles in household 728)
ESX1, FOXL2, FAM199X (Often worked with asbestos 22612 2)
ADAMTS5, TMEM132C, RANBP17, USP13, CA8, PGR, VSTM4 (Orange intake 104530)
EFR3A, TNXB, MICALL2, ERICH1, HLA-DQA1 (Other/unspecified anaemias D3 ANAEMIANAS)
SYNGAP1, RING1, MUC21, HLA-DRB1 (Other/unspecified seropositiverheumatoid arthritis RHEUMA SEROPOS OTH)
EFR3A, TNXB, MICALL2, ERICH1, HLA-DQA1 (Other anaemias D3 OTHERANAEMIA)
ZNF608, HLA-C, HLA-A, HLA-B, HLA-E, HLA-DQA1 (Other and unspecified psoriasis L12 PSORI NAS)
CREM, DMD, XTBD1, RBM46, KLHL1 (Other arthrosis M13 ARTHROSIS OTH)
HERC2, CPNE1, ANKRD11, SPIRE2, CHMP4B, ACSF3 (Other hair color 1747 6)
UQCC1, AFAP1, CDC42 (Other joint disorders M13 OTHERJOINT)
DDR1, SLC44A4, HLA-B, GNAI1, MICA, CFB, HLA-DQA1 (Other serious medical condition/disability diagnosed by doctor 2473)
PRKD1, ATP1B3, ZNF215 (Other soft tissue disorders, not elsewhere classified M13 SOFTTISSUEOTH)
ONECUT1, FUNDC2, EBLN1, F5 (Other specified/unspecified soft tissue disorders M13 SOFTTISSUENAS)
NEDD1, GNLY, LPP, SORBS2, GATA3 (Panic attacks diagnosed by a professional 20544 6)
ANGPT4, SPAG9, PSD3, EDIL3, ARID1B (Parkinson's disease in father 20107 11)
DCLRE1C, THRA, INO80, LZTS1, RAMP1, GATA3, FOXP2 (Physically abused by family as a child 20488)
TNXB, CYP21A2, HLA-DPB1, MICA, HLA-DRB1 (Polyarthropathies M13 POLYARTHROPATHIES)
PSMD7, NFIB, GBE1, CCDC171, KIF24, APOE, MYORG, H2BC6 (Pork intake 1389)
L3MBTL4, WDR49, TNXB, FIGN, MICB, HLA-DQA1 (Primary lymphoid/hematopoietic malignant neoplasms C3 PRIMARY LYMPHOID HEMATOPOIETIC)
NWD2, CPEB1, ABT1, TACO1 (Prospective memory result 20018)
LUZP2, CD93, POLR1F, HNF1B, POU5F1B (Prostate cancer in siblings 20111 13)
GRIA3, LINC01553, STXBP6, TSLIG3B, FSIP1, LYST (Receives blue badge 6146 3)
CLDN23, METTL15, ILRUN, TEX11, FGF10, FTCDNL1, PBX3, HLA-DRB1 (Receives none of the above 6146 100)
NKAIN2, H3-5, FOXI2, MSANTD4 (Recent feelings of depression 20510)
CADM2, GPX7, MS4A8, FKBP5, SYT9 (Recent feelings of foreboding 20512)
CADM2, CACNA2D2, CSMD1 (Recent feelings of tiredness or low energy 20519)
SCCPDH, PPFIBP2, SLITRK1, WSCD2, RASSF9, PIK3C3, MFHAS1 (Recent poor appetite or overeating 20511)
NRSN1, AMOTL1, BBS9, TAFA5 (Recent trouble concentrating on things 20508)
HDAC4, SIX2, ZNF438, SLC25A37, PLCB1, CDK17 (Recent worrying too much about different things 20520)
NR4A3, FGF16, YWHAQ, UQCRFS1, EIF3G (Red wine intake 100590)
NBAS, SPANXN1, UBQLN2, NFIA, CNTN5, MTRNR2L10, OSMR (Reduce alcohol drunk doctor's advice 2664 2)
TPST2, AQP9, ADH1B, ZKSCAN4, C4orf33, POM121L2 (Reduce alcohol drunk health precaution 2664 3)
BTN3A2, BCL11A, PCDH9, IDE, FMN2 (Rent accommodation lived in from local authority 680 3)
TENM2, MEF2C, GPC6, BRWD3 (Retinal breaks without detachment H7 RETINALBREAK)
TNXB, RING1, LTB, MICA, MUC21, HLA-DQA1, C1orf52, HLA-DRB1 (Rheumatoid arthritis M13 RHEUMA)
NTNG2, CRHR1, DNAL1, KANSL1 (Right-handed 1707 1)
CPEB2, MCTP2, SETBP1, RHOJ, ADGRE2, FAT4 (Right 3mm asymmetry angle 5108 raw)
RAB11FIP2, CAPZB, LRIG3, CREB5, DCDC1 (Right 3mm cylindrical power angle 5115 raw)
PKM, UBAC2, DCDC1 (Right 3mm strong meridian angle 5107 raw)
RAB11FIP2, CAPZB, LRIG3, CREB5, DCDC1 (Right 3mm weak meridian angle 5100 raw)
